Organism: Homo sapiens
Source: ChIP-Atlas target genes
Method: ChIP-seq peaks within 1 kb of the transcription start site, averaged over public experiments; at most 1,000 genes are listed

Genes ranked by mean peak score (1000):
NPAS4, MTRNR2L8, BCLAF1, FOXQ1, SRSF6, CRLS1, ARL6IP1, ZC3H7A, NXF1, MTRNR2L2, DDIT4, SNRPB, XKR7, AKR1C1, HNRNPH1, TECR, DNAJB1, NUFIP2, CSNK1D, RPS6, WSB1, EIF4A3, TUFT1, INTS6, NDUFAF3,
DALRD3, DGAT1, TSPYL2, CYCS, SGK1, RHOB, DDX39B, RPS20, UGDH, HNRNPA2B1, CBX3, SF3B1, ELF3, CITED2, RPL10A, CCNG1, PNP, EIF1, FUS, SNX5, MGME1, CSRNP2, SOD1, SLC1A5, SFT2D3,
ID3, POLR3D, HEXIM1, ZNFX1, SRSF2, MFSD11, HEXB, ACSL3, GLS, IQSEC3, G3BP1, DCXR, RPL22L1, RPL5, PHLDA1, RPL12, LRSAM1, RPL3, SLC13A5, APOA1, EIF4G2, OAT, MYL6, ZCWPW1, MEPCE,
RPS28, NDUFA7, GPBP1L1, FTCD, VPS52, RPS18, AHCY, SLC7A6OS, PRMT7, ID1, APOA2, ZBTB4, POLR2A, STC2, TOP1, RPL37A, DNAJA1, APTX, KIAA1191, APOB, NEU1, TCTA, RHOA, CYP20A1, RPS15A,
RPL23A, PITRM1, TMEM69, IDI1, KCTD5, CSNK1G3, CCNL1, ITPR1, EIF4A1, GADD45A, IFRD1, RPL31, IER3, PCNA, RPS3, NARF, RPLP1, ALDOA, SACK1D, NPM1, RPL13, JUNB, CITED4, RNPS1, SLC39A4,
LDHA, RWDD1, RPL9, LIAS, IER5, PTMA, CLU, SLC13A3, TM7SF2, PDLIM7, LUC7L2, FGA, RPS5, TM4SF1, FAU, PPP1R15A, USP53, MTHFD2, GDF15, RPS12, PHF5A, ACO2, VAMP1, HMGA1, RPL37,
SRSF3, NOL11, TFRC, SLC3A2, SAP18, SLC19A2, PANK1, TMEM138, CYB561A3, HTR5A, PIN4, RPL29, TRAF7, ING1, ADI1, RPL13A, FABP1, IMPDH2, STAT1, ANGPTL8, ALAS1, SLC38A2, HSP90AB1, MYLIP, IER5L,
DDIT3, RPS15, TMBIM6, RCC1, TIMP3, GPX1, DDX5, DNAJC14, CSKMT, C11orf98, JAG1, RPS7, HEATR5A, TMEM18, MAVS, EPB41L5, AMD1, TPT1, IL17RB, CHDH, HERPUD1, ERRFI1, SRSF5, ICE2, ID2,
RPS3A, NHERF1, SLC39A10, HYAL1, STARD9, FGG, UBE2S, EIF2S2, HIGD1A, ATP5MF-PTCD1, ATP5MF, MAD2L1BP, GTPBP2, SERPINA1, GLG1, SKP1, HMGCS1, RPL6, SRSF1, SOX9, PBLD, NET1, HNRNPH3, RPL27, H3-3B,
CDKN1A, HAAO, GADD45B, RPL11, HNRNPC, MKNK2, BFAR, COPS8, ERN1, COMMD1, CCT4, GORASP2, PRDX1, DTD2, PLIN2, PAF1, EEF1A1, SLX1B, SLX1A, BOLA2B, BOLA2, AKR1C2, TAF1D, BKGD, PCBP2,
HOMER1, FAM117A, NKX3-1, AZIN2, SDE2, GLDC, TSNAXIP1, RANBP10, NABP1, THBS1, POLR2J3, SMOC1, ZNF280C, SEMA3G, PCK2, NRL, UBN2, ADM, RPL41, HSPA4, TK1, ZIM2, PEG3, ARIH1, PRADC1,
GAN, CCT7, MVD, FASN, C12orf57, TXNIP, FN1, CPLX2, RPS19, HSPA1B, ENDOG, EFNB1, ATP1B1, TIPARP, RPL38, YWHAQ, CA5A, KRT8, TBC1D22A, KLF10, CFB, ANKRD36C, RGPD2, RGPD1, LTV1,
SFPQ, VASN, RGS2, PPIF, ENO1, RBM45, NCOA3, TAX1BP3, NFKBIA, EMC6, TATDN3, NSL1, ITFG2, HUS1, H4C12, ANKRD36, H2BC15, H2AC15, ACLY, SRSF7, H2AX, LGMN, MOB4, BPGM, OAZ1,
DYNLL1, ARL14EP, C12orf43, CCNYL1, BOLA2-SMG1P6, HSP90AA1, HPS3, NBPF1, JPT1, GINS1, SFR1, EXT1, RPL28, TUBD1, RPS6KB1, SLC24A1, RPL23, NOL7, MED23, INTS14, RPS8, KATNA1, FDFT1, SP5, RPS4X,
NDUFAF5, ESF1, SDHC, RABGGTB, RETSAT, PRR13, IMPA1, TCIM, FAM135A, STX16, RBM4B, ABCC6, RPL24, NUP62, IL4I1, ATF5, WBP4, ELF1, ACAA1, POLDIP3, SELENOP, RPS2, NR4A1, PPP4R3B, MCL1,
SLC25A3, PFKFB3, DCP1A, A2M, SLC30A6, ATP1A1, RPL15, NKIRAS1, SQSTM1, SPHK2, RPS16, RPL18, MTF2, MITD1, GM2A, EIF3CL, EIF3C, TOB2, H1-2, TUT1, SLC16A1, EHD1, CLK1, TBPL1, PABPC1,
HNRNPA1, CBX5, STX5, ASMTL, MTRF1L, WDCP, SERPINB9, ATR, PTRHD1, CENPO, RPS24, RPL21, JUN, ZSWIM3, ACOT8, SRRT, FTL, HMGCR, CHGB, RPL36, MEX3C, GALE, CTNNB1, UBB, SMIM30,
RTF2, H2BC17, H2AC17, GOLGA5, TF, CTH, PCNP, IMP3, TXNDC16, GPR137C, GNE, ECHS1, BTG1, GLRX, PHYH, POLR2B, NOA1, NANP, C19orf48P, ATP5MC3, CLDN1, HNRNPU, RUSF1, RPLP0, ANPEP,
RPL10, PRDX2, RNF103, TUBGCP5, RPL27A, RPS10-NUDT3, RPS10, SAXO1, RRAGA, PPP1R3C, NQO1, UQCC5, CALM2, ACAD9, ZBTB37, TNFRSF10D, ZNF512, NDUFAF1, EXOSC9, TIGD1, EIF4E2, MYH7B, GSS, RPL26, RBM7,
MDC1, C11orf71, ZNF425, ZNF398, ZFAND5, SIRT1, RPL8, RABGEF1, RPSA, GCLC, THAP5, MT1X, DNAJB9, YBX1, NUDT4, MLXIPL, ARL4D, MSX1, POLR1H, CWC25, NUCLEOLIN, RPL19, DBI, C2orf76, BTG2,
PEBP1, LEMD3, ARF4, BSG, ZNF703, RPL7A, RFT1, PSAP, PRMT1, PNRC1, MED22, TNFRSF10B, KAT7, ZNF335, NR0B2, DDX1, TBP, PSMB1, PLAG1, CHCHD7, RRN3, RANBP2, OSGIN1, AARS2, PA2G4,
ZNF346, PDIA3, RAB5B, GTF2B, SEC31A, CDK19, RPL18A, KITLG, UBE2I, PIM2, EPHA2, PTPN1, DDX41, PSMD12, IFI27L1, HSPA1L, HSPA1A, DDX24, CSTF1, AURKA, SETD3, CCNK, AGT, MAML1, XRCC5,
SOD2, RANBP3, GNAI3, RPS11, PIP4P1, TSN, PCNX4, HSD17B12, EAPP, BCL2L13, SCAND1, METTL16, TMED2, ZNF124, SOCS1, SMIM10L1, PRH1-TAS2R14, POR, KIZ, SNRPB2, RTKN, ZSCAN25, PLOD2, ORC2, MRPL40,
HIRA, DDX19B, CDC27, AARS1, SLC71A2, ZNF764, MBTPS2, LSR, BRD2, ARHGAP27, RPL35, ARPC5L, NME6, MCCC2, CCDC59, MTRFR, TAF5, STT3A, PACSIN2, H1-4, SAFB2, SAFB, BPIFB2, MANBAL, STARD4,
POLG, PSMD3, NUF2, NFYC, TMX4, RIPK1, GTF2H2C_2, PRKRA, PJVK, NEDD9, TIPIN, RBBP6, MYO1E, MRPS18B, UCHL5, RO60, PUM1, LAMP2, DZIP1, CDK7, GLUL, USP42, RASD1, RBM25, MRPS17,
C5orf15, ARL15, SETD1B, CCT2, HEMK2, HNRNPAB, TUFM, SH2B1, IQCB1, EAF2, TMEM14A, RAB37, DHODH, CPE, ANKRD13C, RPL17-C18orf32, RPL17, MAPK14, EEF2, RASL11A, ABTB2, RNF34, AAR2, RPS27, PPIA,
HLA-E, CDIP1, MBTPS1, CTDSP2, MAK16, DUSP1, TXNDC9, SLC25A21, EIF5B, MRNIP, HSPE1-MOB4, HSPE1, HSPD1, TUBA1B, PTCD3, PSMB7, POLR1A, MRPL44, ZC3H6, TRIM25, SHMT1, CACYBP, ERCC6L2, RPS13, TPD52L2,
ASF1A, WDR27, NCEH1, C6orf120, WTAP, CEMIP2, WWOX, KLHL9, SLC37A4, TTI2, TRA2A, H2AZ1, TMSB10, KATNBL1, H2AC19, H2AC18, DUS3L, CIRBP, MST1, CALR, APLP2, H3C4, PIM3, PEX3, ADAT2,
STYXL1, STX4, SLC25A4, DENR, C3, GTF2H2C, HSPA8, DUS2, DDX28, ABT1, NME1-NME2, NME1, MRPL21, IGHMBP2, GAPDH, CANX, GPHA2, EIF5, CNBP, PKN2, DDX3X, ZNF655, RPS26, OIP5, NUSAP1,
LRG1, DNAJC27, RPS14, MSTO1, FANCL, SERTAD1, PIK3R3, MRPS18C, HELQ, FMR1, ZNF878, AURKAIP1, UQCRC2, TMA16, PDIA4, ZCCHC10, TOMM70, STARD7, LNP1, CEP68, PRPF19, NOC3L, H3C10, SMU1, RFX2,
PSMD5, GZF1, CDK12, ZSCAN12, ZBTB9, POLR3B, RNF19B, PLK2, MLF2, EIF3A, DSTYK, TESK1, SPTY2D1, GTF3C3, ASL, SERPINF1, NSMCE1, MSL2, GDF5, DHRS2, CEP250, CEP20, LONP1, GMCL1, CATSPERD,
APMAP, DYNLT2, NCAPG, ERMARD, CHCHD2, VTA1, NMBR, CCT8, CBFB, CELSR3, ZNF23, RPL22, PRKDC, P4HA1, MCM4, HECTD1, ALDH16A1, IST1, COQ9, CIAPIN1, TRIP4, SMIM26, FNDC3B, TTC32, AGL,
TMPO, TAF15, RSRP1, PCK1, LEO1, TMEM230, DUSP6, STIP1, NEURL2, LAMTOR4, KDM1A, CTSA, SEC23B, MFF, ATP6V1G1, ASNSD1, ASDURF, TMEM68, TGS1, SCAF8, GTF2A1, GOPC, FBXL12, ZNF426, ZNF286A,
PCSK9, FLVCR1, DEPDC7, SCARB1, CENPC, TUBB4B, RAB5IF, IGFBP1, ATXN2L, ZNF337, FARSB, CNKSR3, TPRA1, TAF13, MCM2, BAHCC1, WDR48, SCN11A, RBM12, PARL, NUDCD1, NDUFS1, EEF1B2, CPNE1, CDK13,
TGOLN2, STAT3, SMARCAL1, CSNK1A1, SUGP1, NDUFC1, NAA15, MAU2, KIAA1586, HLA-A, CFL1, LIAT1, SLC2A1, INTS5, HGH1, GTF2H2, FBXO5, ETFA, STMN1, ARHGAP18, SNX17, N4BP2L2, EIF2B4, C11orf65, ZC3H15,
API5, SF3B5, PPP1R21, PDRG1, GLRA1, UNC50, TFIP11, NDRG1, LRP6, COA5, BLCAP, STK4, RPL34, RAB11FIP1, MTRNR2L9, LASP1, GTF2H3, EIF2B1, TXNDC11, SF3A3, PTCD2, MRPS27, MRPS16, FBXW11, DKK1,
CDK5RAP1, BTBD10, NOP14, GRK4, VPS29, TMEM256, SIAH1, RAD9B, PDE12, RFC4, PALB2, DCTN5, BRPF3, WBP2, SLC35B3, LATS1, H4C15, H4C14, DCAF10, MRPS15, CALM1, ACTR3, PSMB10, H2BC21, H2AC21,
H2AC20, DNAJC19, SRARP, SLC25A5, PIGF, CRIPT, C16orf46, ASF1B, WASF2, TPI1, TAF1C, LUC7L, KBTBD6, EIF4H, EGR1, ZNF2, MAPKAPK5, GOSR2, FDPS, COMMD9, PKM, PIKFYVE, LANCL1, GPX3, CPS1,
WASHC2C, TARBP2, STAG1, SLC26A6, NDUFS7, GNPDA2, CNPY2, PNN, NUP85, PTP4A1, PSMF1, ASNS, SPAG16, INTS12, GSTCD, DNTTIP2, ZFP36, SLC35A3, RPL39, FAM120B, CCN2, AMMECR1L, VKORC1, SELENBP1, PHYHIPL,
EIF2D, CCDC43, ACOT1, ZCCHC8, TJAP1, STX18, REXO5, ERI2, SRP68, PPP1R2, MPC1, LRPPRC, KLHL27, RDH14, RALGAPA1, PRPF40A, KRT18, ZNG1E, ZNG1C, TAOK1, OSBPL9, DNAJC25-GNG10, DNAJC25, TDP2, RAB11A

Factor: DR1 (down-regulator of transcription 1)
